Organism: Homo sapiens
Source: Gene Ontology annotations
Aspect: biological process
Evidence codes: ISS sequence or structural similarity

Genes annotated directly (1):
- AKAP13 (A-kinase anchoring protein 13): involved in, ISS

Further genes annotated to more specific terms (7):
PROX1, EDN1, CAV3, MYLK3, PRKD1, BMP10, MIR1-1

GO term: regulation of sarcomere organization
Any process that modulates the rate, frequency or extent of myofibril assembly by organization of muscle actomyosin into sarcomeres. The sarcomere is the repeating unit of a myofibril in a muscle cell, composed of an array of overlapping thick and thin filaments between two adjacent Z discs.
Identifier: GO:0060297
Synonyms: regulation of sarcomere organisation
Parent terms: is a regulation of actomyosin structure organization; is a regulation of supramolecular fiber organization
Regulates: regulates sarcomere organization
Child terms with annotated genes: positive regulation of sarcomere organization (6); negative regulation of sarcomere organization (1)
